Organism: Rattus norvegicus
Source: miEAA, GO Annotations indirect mature

microRNAs (5):
rno-miR-203a-3p, rno-miR-139-5p, rno-miR-132-3p, rno-miR-30a-5p, rno-miR-181d-3p

microRNA set: response to carbohydrate (GO:0009743)
